Organism: Saccharomyces cerevisiae S288C
Source: Saccharomyces Genome Database phenotype annotations

Genes whose perturbation gives this phenotype (2):
- VMA1 (H(+)-transporting V1 sector ATPase subunit A): null, classical genetics PMID:11750808
- VMA2 (H(+)-transporting V1 sector ATPase subunit B): null, classical genetics PMID:11750808

Phenotype: metal resistance: decreased (aluminium ion)
Parent terms: is a metal resistance: decreased
